glycosylation
Homo sapiens, Harmonizome dataset GO Biological Process Annotations 2015

The covalent attachment and further modification of carbohydrate residues to a substrate molecule. (Gene Ontology, GO_0070085)

Link: http://amigo.geneontology.org/amigo/term/GO:0070085
Set type: biological process

Genes (292):
SEC13, ALG2, TMEM115, SIRT4, GCNT2, B3GALT6, EDEM2, UGGT1, GALNT14, POMT2, B3GNT4, ADAMTS13, ST8SIA2, SIRT2, MAN1B1, DPM3, ST8SIA3, GALNT13, GALNT16, MUC17, POMT1, PARP4, B3GALT2, B3GNT5, B3GAT2,
FUT6, GALNT9, DPY19L3, VCP, MGAT4C, FUOM, GALNTL5, GXYLT2, MUC21, CRPPA, CLN5, DPM2, PIGM, RXYLT1, B4GALT7, ALG9, ST8SIA4, A4GALT, THBS1, FUT5, DOLPP1, ST6GALNAC4, SEC31A, MUC20, SLC35A1,
TRAK2, MPI, POFUT1, ST8SIA1, EXT2, C1GALT1, POGLUT1, GALNT11, ARF4, NEU1, MOGS, POC1B-GALNT4, UAP1, GMPPA, DERL3, POFUT3, OAS2, ST3GAL6, GNE, TMEM165, ALG10B, MAN1C1, B3GNT9, MUC4, RPN2,
ALG12, UBE2G2, TNKS, SEC24A, ALG1, GALNT8, SEC24D, PIGB, PARP1, ALG5, LARGE1, ST3GAL1, GALNT3, GAL3ST1, C1GALT1C1, FKRP, ALG14, B4GALNT2, ST8SIA6, ART5, MUC15, GFPT2, RFT1, SEC24B, GALNT15,
PSEN1, GCNT1, COG6, DAD1, GALNT18, CTSA, FUT2, ST6GAL1, SIRT6, ART3, KCNE1, ADAMTS5, PMM2, SLC35H1, GALNTL6, COG2, B4GALT1, MGAT3, SIRT1, LMAN1, SPON1, NANS, MAN1A2, EOGT, NEU3,
ART4, B3GALT1, MAN1A1, DHDDS, B3GNT6, A4GNT, MCFD2, ADAMTSL1, RPN1, FUT9, B4GALT6, MAN2A1, GMPPB, TET1, COG3, SAR1B, ST8SIA5, ALG3, GFPT1, ALG8, B3GAT3, GALNT17, B4GALT4, POFUT2, EXTL1,
CFP, FUT1, SYVN1, LARGE2, ST6GAL2, PDIA3, IL17A, GLB1, VEGFB, STT3A, GALNT7, STT3B, TIPARP, PIGZ, FUT3, MGAT2, DDOST, GCNT3, POMK, GALNT10, EDEM3, B3GNT3, PARP3, B3GNT2, MGAT5B,
MGAT4B, MGAT5, MUC2, GALNT2, POMGNT2, MUC1, SERP1, ALG10, ADAMTSL4, SLC35C1, TET3, TET2, SDF2, ST6GALNAC2, B4GALT2, GBGT1, ALG6, PARP16, EDEM1, PGM3, MGAT4A, B3GALT5, B3GNT1, DPAGT1, ART1,
PMM1, B3GNT8, B3GALNT2, ST6GALNAC1, MANEA, ST6GALNAC5, MAN2A2, SEC23A, CCDC126, PIGV, UGGT2, B4GALNT1, ADAMTS7, NANP, B4GALT3, GALNT12, ST3GAL2, GALNT1, TUSC3, CLASP2, EXT1, ALG11, SIRT3, OSTC, DPY19L4,
GALNT5, MUC16, CALR, MGAT1, PREB, TNKS2, POMGNT1, MUC7, SEC24C, ALG1L1P, GANAB, FKTN, NAGPA, GNPNAT1, COG7, GCNT7, DOLK, CMAS, LRP2, UBE2J1, PARP2, NEU2, ST3GAL4, ALG13, LMF1,
NPC1, B3GAT1, PRKCSH, MAGT1, ST3GAL5, GCNT4, B3GALT4, ST3GAL3, NEU4, CANX, SLC17A5, MUC5B, B3GALNT1, MUCL1, DPY19L2, ST6GALNAC6, TRAK1, FUT7, NPL, NUS1, POFUT4, DPM1, DPY19L1, A3GALT2, FUT4,
SRD5A3, MLEC, B3GLCT, MVD, PARP10, SIRT5, GALNT6, ENTPD5, ABO, B4GALT5, MUC13, ST6GALNAC3, B3GNT7, FUT8, OGT, MUC6, GXYLT1
